microRNA set: mir-3146
Organism: Homo sapiens
Source: miEAA, miRBase Family precursor

microRNAs (1):
- hsa-mir-3146
